GO term: meiotic spindle pole
Species: Caenorhabditis elegans
Database: Gene Ontology annotations
Description: Either of the ends of a meiotic spindle, a spindle that forms as part of meiosis, where spindle microtubules are organized; usually contains a microtubule organizing center and accessory molecules, spindle microtubules and astral microtubules.
Identifier: GO:0090619
Parent terms: is a spindle pole; part of meiotic spindle
Aspect: cellular component
Evidence codes: IDA direct assay

Genes annotated directly (3):
- rec-8 (Meiotic recombination protein rec-8): located in, IDA (existence overlaps male meiosis II) PMID:23401519
- mei-1 (Meiotic spindle formation protein mei-1): located in, IDA PMID:8027178
- klp-7 (Kinesin-like protein): located in, IDA (existence starts and ends during meiosis I; existence starts and ends during meiosis II) PMID:26370499
